microRNA set: positive regulation of cytosolic calcium ion concentration involved in phospholipase C-activating G protein-coupled signaling pathway (GO:0051482)
Species: Mus musculus
Database: miEAA, GO Annotations indirect mature

microRNAs (98):
mmu-let-7d-5p, mmu-miR-105, mmu-miR-1194, mmu-miR-1195, mmu-miR-1199-5p, mmu-miR-124-3p, mmu-miR-126a-5p, mmu-miR-146a-5p, mmu-miR-146b-5p, mmu-miR-148a-3p, mmu-miR-148b-3p, mmu-miR-149-5p, mmu-miR-150-5p, mmu-miR-152-3p, mmu-miR-155-5p, mmu-miR-17-5p, mmu-miR-181a-5p, mmu-miR-1843b-5p, mmu-miR-185-5p, mmu-miR-186-5p, mmu-miR-1912-3p, mmu-miR-1933-3p, mmu-miR-1960, mmu-miR-1971, mmu-miR-1981-5p,
mmu-miR-19b-3p, mmu-miR-205-5p, mmu-miR-208a-5p, mmu-miR-219a-5p, mmu-miR-223-3p, mmu-miR-24-3p, mmu-miR-291a-3p, mmu-miR-294-3p, mmu-miR-295-3p, mmu-miR-298-5p, mmu-miR-301b-3p, mmu-miR-302a-3p, mmu-miR-302b-3p, mmu-miR-302d-3p, mmu-miR-3063-3p, mmu-miR-3065-5p, mmu-miR-3071-5p, mmu-miR-3073a-3p, mmu-miR-3074-2-3p, mmu-miR-3086-5p, mmu-miR-3087-3p, mmu-miR-3089-5p, mmu-miR-3097-3p, mmu-miR-30a-5p, mmu-miR-30b-5p,
mmu-miR-30c-5p, mmu-miR-30d-5p, mmu-miR-30e-5p, mmu-miR-3110-5p, mmu-miR-324-3p, mmu-miR-329-3p, mmu-miR-340-5p, mmu-miR-343, mmu-miR-3470a, mmu-miR-3473a, mmu-miR-3473c, mmu-miR-34b-5p, mmu-miR-362-3p, mmu-miR-362-5p, mmu-miR-363-5p, mmu-miR-384-5p, mmu-miR-425-5p, mmu-miR-431-5p, mmu-miR-434-3p, mmu-miR-465a-3p, mmu-miR-465b-3p, mmu-miR-465c-3p, mmu-miR-466b-5p, mmu-miR-466c-5p, mmu-miR-466i-3p,
mmu-miR-466o-5p, mmu-miR-466q, mmu-miR-511-3p, mmu-miR-5125, mmu-miR-5127, mmu-miR-592-5p, mmu-miR-669e-5p, mmu-miR-669n, mmu-miR-677-5p, mmu-miR-686, mmu-miR-701-5p, mmu-miR-706, mmu-miR-709, mmu-miR-712-5p, mmu-miR-717, mmu-miR-743a-3p, mmu-miR-743b-3p, mmu-miR-764-3p, mmu-miR-7b-5p, mmu-miR-802-5p, mmu-miR-804, mmu-miR-876-5p, mmu-miR-882
